GO term: compact myelin
Species: Rattus norvegicus
Database: Gene Ontology annotations
Description: The portion of the myelin sheath in which layers of cell membrane are tightly juxtaposed, completely excluding cytoplasm. The juxtaposed cytoplasmic surfaces form the major dense line, while the juxtaposed extracellular surfaces form the interperiod line visible in electron micrographs.
Identifier: GO:0043218
Parent terms: is a cellular anatomical structure; part of myelin sheath
Child terms with annotated genes: Schmidt-Lanterman incisure (17)
Aspect: cellular component
Evidence codes: IDA direct assay; IEA electronic annotation; ISO sequence orthology

Genes annotated directly (5):
- Cd59b (CD59b molecule): located in, IDA PMID:12153479
- Pllp (plasmolipin): located in, IDA PMID:12871592
- Mag (myelin-associated glycoprotein): located in, IEA; ISO
- Mbp (myelin basic protein): located in, IDA PMID:10537049; IDA PMID:2462020; ISO
- Pmp22 (peripheral myelin protein 22): located in, IDA PMID:1556154; IEA; ISO

Further genes annotated to more specific terms (16):
- Pard3 (par-3 family cell polarity regulator)
- Akr1b1 (aldo-keto reductase family 1 member B1)
- Mpdz (multiple PDZ domain crumbs cell polarity complex component)
- Ncmap (noncompact myelin associated protein)
- Cldn19 (claudin 19)
- Prkci (protein kinase C, iota)
- Sirt2 (sirtuin 2)
- Marveld2 (MARVEL domain containing 2)
- Myoc (myocilin)
- Jam3 (junctional adhesion molecule 3)
- Anxa2 (annexin A2)
- Pten (phosphatase and tensin homolog)
- Mal (mal, T-cell differentiation protein)
- Cdh1 (cadherin 1)
- Pals1 (protein associated with LIN7 1, MAGUK p55 family member)
- Cldn5 (claudin 5)
